Organism: Mus musculus
Source: CellMarker 2.0
Tissue: Uterus
Condition: Supratentorial ependymomas

Marker genes (1):
- L1cam (L1 cell adhesion molecule): experiment (PMID 33879448)

Cell type: Cancer cell, Uterus, Supratentorial ependymomas
Cell Ontology: CL:0001064
Papers: Cross-Species Genomics Reveals Oncogenic Dependencies in ZFTA/C11orf95 Fusion-Positive Supratentorial Ependymomas. Cancer discovery 2021 (PMID 33879448)
